Pancreas-L1-activated Stellate
Homo sapiens, Enrichr library Azimuth 2023

Set type: marker genes of a cell type
Resource: https://azimuth.hubmapconsortium.org/

Genes (9):
COL6A3, CTHRC1, TIMP3, SFRP2, COL1A2, TIMP1, BGN, COL3A1, LUM
